microRNA set: ACACUGG
Species: Homo sapiens
Database: miEAA, miRBase Seed family mature

microRNAs (1):
hsa-miR-6757-3p
